Set: senescence
Species: Homo sapiens
Database: Harmonizome dataset Phosphosite Textmining Biological Term Annotations
Set type: biological term
Association: protein-biological term associations by occurrence of biological term in abstracts of publications describing phosphosite on protein
Measurement: association by text-mining

Genes (56):
GSK3B, GSK3A, RPS6, CCND1, RPS6KB1, MAPK1, CHEK1, FBXO31, NUAK1, LIG1, BMPR1A, CEBPB, TP53, FOXO4, LDLRAP1, ATF2, RELA, KAT6A, TERF2, ACACA, PRKAA2, SMC1A, CHEK2, ATM, SIRT1,
MAPKAPK5, MAPK14, PDHA1, PRKDC, SP1, LATS1, RB1, CDKN1A, AKT1, KAT5, TBX2, DYRK2, RAD17, CBX3, CDKN2A, FOXO1, H3C1, MTOR, DUSP12, BCL2L1, MAPK3, H2AX, KCNA1, MDM2, CDKN1C,
TERT, RAF1, EZR, CTNNB1, PML, MYH9
